Phenotype: abnormal cerebrospinal fluid flow
Species: Rattus norvegicus
Database: Rat Genome Database, Mammalian Phenotype annotations
Description: any anomaly in the dynamic process by which CSF circulates from the sites of secretion to the sites of absorption according to a unidirectional rostrocaudal flow in ventricular cavities and a multidirectional flow in subarachnoid spaces; CSF produced by the choroid plexuses in the lateral ventricles travels through interventricular foramina to the third ventricle, and then the fourth ventricle via the cerebral aqueduct and finally to the subarachnoid spaces via the median aperture (foramen of Magendie) of the fourth ventricle; in the cranial subarachnoid space, CSF circulates rostrally to the villous sites of absorption or caudally to the spinal subarachnoid space; CSF circulation through the ventricular system is driven by motile cilia on ependymal cells of the brain; CSF flow is pulsatile, corresponding to the systolic pulse wave in choroidal arteries; additional factors such as respiratory waves, the subject's posture, jugular venous pressure and physical effort also modulate CSF flow dynamics and pressure
Identifier: MP:0013907
Synonyms: abnormal cerebrospinal fluid circulation; abnormal CSF circulation; abnormal CSF flow
Parent terms: is a abnormal cerebrospinal fluid physiology

Genes whose perturbation gives this phenotype (2):
- Ccdc39 (coiled-coil domain 39 molecular ruler complex subunit): PMID:31771992
- Tmem67 (transmembrane protein 67): PMID:30705305
